WNK1 (WNK lysine deficient protein kinase 1)
Homo sapiens, KEA3, PTMsigDB library

Content: substrates from PTMsigDB

Substrates (5):
OXSR1, PCF11, SLC12A6, STK39, WNK1
